Set: Velcade(Bortezomib) TTD 00011778
Species: Homo sapiens
Database: Enrichr library DSigDB
Set type: genes related to a drug: targets, kinase assay hits, perturbation signatures and literature links
Resource: http://tanlab.ucdenver.edu/DSigDB/DSigDBv1.0/

Genes (35):
- AR (androgen receptor)
- CAPN1 (calpain 1)
- CTSB (cathepsin B)
- CTSL (cathepsin L)
- CYP19A1 (cytochrome P450 family 19 subfamily A member 1)
- ESR1 (estrogen receptor 1)
- F12 (coagulation factor XII)
- F2 (coagulation factor II, thrombin)
- GMNN (geminin DNA replication inhibitor)
- HSPB1 (heat shock protein family B (small) member 1)
- NFE2L2 (NFE2 like bZIP transcription factor 2)
- PLAT (plasminogen activator, tissue type)
- PLG (plasminogen)
- PPARD (peroxisome proliferator activated receptor delta)
- PSMA1 (proteasome 20S subunit alpha 1)
- PSMA2 (proteasome 20S subunit alpha 2)
- PSMA3 (proteasome 20S subunit alpha 3)
- PSMA4 (proteasome 20S subunit alpha 4)
- PSMA5 (proteasome 20S subunit alpha 5)
- PSMA6 (proteasome 20S subunit alpha 6)
- PSMA7 (proteasome 20S subunit alpha 7)
- PSMA8 (proteasome 20S subunit alpha 8)
- PSMB1 (proteasome 20S subunit beta 1)
- PSMB10 (proteasome 20S subunit beta 10)
- PSMB11 (proteasome subunit beta 11)
- PSMB2 (proteasome 20S subunit beta 2)
- PSMB3 (proteasome 20S subunit beta 3)
- PSMB4 (proteasome 20S subunit beta 4)
- PSMB5 (proteasome 20S subunit beta 5)
- PSMB6 (proteasome 20S subunit beta 6)
- PSMB7 (proteasome 20S subunit beta 7)
- PSMB8 (proteasome 20S subunit beta 8)
- PSMB9 (proteasome 20S subunit beta 9)
- RELA (RELA proto-oncogene, NF-kB subunit)
- TDP1 (tyrosyl-DNA phosphodiesterase 1)
